telomere organization
Homo sapiens, Harmonizome dataset GO Biological Process Annotations 2023

A process that is carried out at the cellular level which results in the assembly, arrangement of constituent parts, or disassembly of telomeres, terminal regions of a linear chromosome that include the telomeric DNA repeats and associated proteins. (Gene Ontology, GO_0032200)

Link: http://amigo.geneontology.org/amigo/term/GO_0032200
Set type: biological process
Association: gene-biological process associations from curated gene annotations
Measurement: association by literature curation

Genes (64):
- ACD (ACD shelterin complex subunit and telomerase recruitment factor)
- ACTL6A (actin like 6A)
- ACTR5 (actin related protein 5)
- ACTR8 (actin related protein 8)
- APEX1 (apurinic/apyrimidinic endodeoxyribonuclease 1)
- ATM (ATM serine/threonine kinase)
- ATR (ATR checkpoint kinase)
- ATRX (ATRX chromatin remodeler)
- BLM (BLM RecQ like helicase)
- CTC1 (CST telomere replication complex component 1)
- DCLRE1B (DNA cross-link repair 1B)
- DCLRE1C (DNA cross-link repair 1C)
- DNA2 (DNA replication helicase/nuclease 2)
- DOT1L (DOT1 like histone lysine methyltransferase)
- ERCC4 (ERCC excision repair 4, endonuclease catalytic subunit)
- EZH1 (enhancer of zeste 1 polycomb repressive complex 2 subunit)
- EZH2 (enhancer of zeste 2 polycomb repressive complex 2 subunit)
- H3-3A (H3.3 histone A)
- H3C1 (H3 clustered histone 1)
- H4C9 (H4 clustered histone 9)
- HUS1 (HUS1 checkpoint clamp component)
- HUS1B (HUS1 checkpoint clamp component B)
- INO80 (INO80 complex ATPase subunit)
- INO80B (INO80 complex subunit B)
- INO80C (INO80 complex subunit C)
- INO80D (INO80 complex subunit D)
- INO80E (INO80 complex subunit E)
- INSL6 (insulin like 6)
- LTO1 (LTO1 maturation factor of ABCE1)
- MCRS1 (microspherule protein 1)
- MRE11 (MRE11 double strand break repair nuclease)
- NBN (nibrin)
- NFRKB (nuclear factor related to kappaB binding protein)
- PARP1 (poly(ADP-ribose) polymerase 1)
- PARP3 (poly(ADP-ribose) polymerase family member 3)
- POT1 (protection of telomeres 1)
- PRKDC (protein kinase, DNA-activated, catalytic subunit)
- PTGES3 (prostaglandin E synthase 3)
- RAD50 (RAD50 double strand break repair protein)
- RAD51D (RAD51 paralog D)
- RECQL4 (RecQ like helicase 4)
- RPA1 (replication protein A1)
- RPA2 (replication protein A2)
- RPA3 (replication protein A3)
- RTEL1 (regulator of telomere elongation helicase 1)
- RUVBL1 (RuvB like AAA ATPase 1)
- RUVBL2 (RuvB like AAA ATPase 2)
- SIRT2 (sirtuin 2)
- SIRT6 (sirtuin 6)
- SP100 (SP100 nuclear body protein)
- STON1 (stonin 1)
- TERF1 (telomeric repeat binding factor 1)
- TERF2 (telomeric repeat binding factor 2)
- TERF2IP (TERF2 interacting protein)
- TERT (telomerase reverse transcriptase)
- TFPT (TCF3 fusion partner)
- TINF2 (TERF1 interacting nuclear factor 2)
- UCHL5 (ubiquitin C-terminal hydrolase L5)
- WRN (WRN RecQ like helicase)
- XRCC5 (X-ray repair cross complementing 5)
- XRCC6 (X-ray repair cross complementing 6)
- YY1 (YY1 transcription factor)
- ZNF365 (zinc finger protein 365)
- ZNF827 (zinc finger protein 827)
